Organism: Rattus norvegicus
Source: Alliance of Genome Resources disease annotations
Evidence codes: IEA electronic annotation

Associated genes (1):
- Casq2 (calsequestrin 2): implicated via orthology, IEA based on CASQ2 (Hsa), Casq2 (Mmu)

Disease: catecholaminergic polymorphic ventricular tachycardia 2
A catecholaminergic polymorphic ventricular tachycardia that is characterized by autosomal recessive inheritance and has material basis in homozygous or compound heterozygous mutation in the CASQ2 gene on chromosome 1p13.
Identifier: DOID:0060676
Synonyms: CPVT2; CVPT2; ventricular tachycardia, stress-induced polymorphic 2; VTSIP2
Parent terms: is a catecholaminergic polymorphic ventricular tachycardia
